epithelium development
Xenopus laevis, Gene Ontology annotations

The process whose specific outcome is the progression of an epithelium over time, from its formation to the mature structure. An epithelium is a tissue that covers the internal or external surfaces of an anatomical structure.

Identifier: GO:0060429
Parent terms: is a tissue development; is a animal gross anatomical part developmental process
Child terms with annotated genes: neural plate development (9); morphogenesis of an epithelium (68); heart rudiment development (1); neural tube development (27); epithelial cell differentiation (33); embryonic heart tube development (4); pericardium development (1); somite development (8); renal tubule development (19); otic vesicle development (6); kidney epithelium development (23)
Aspect: biological process
Evidence codes: IEA electronic annotation; IGI genetic interaction; IMP mutant phenotype; ISS sequence or structural similarity

Genes annotated directly (5):
- lhx1.L (LIM homeobox 1 L homeolog): acts upstream of or within, ISS
- sfrp5.L (secreted frizzled-related protein 5 L homeolog): acts upstream of or within, IMP (occurs in foregut) PMID:18981481
- tcf3.L (transcription factor 3 L homeolog): acts upstream of or within, IGI with Xenbase:XB-MORPHOLINO-17250294, Xenbase:XB-TRANSGENE-18373801 (occurs in foregut) PMID:18981481
- wnt11b.L (wingless-type MMTV integration site family, member 11B L homeolog): acts upstream of or within, IMP (occurs in foregut) PMID:18981481
- wnt5a.L (Wnt family member 5A L homeolog): acts upstream of or within, IMP (occurs in foregut) PMID:18981481

Genes annotated directly: acts upstream of or within, IEA (4):
pdx1.S, pdx1.L, supt6h.L, hoxb3.S

Further genes annotated to more specific terms (118):
ctdspl.S, prickle1.L, nr6a1.S, prickle1.S, septin7.L, smarca5.S, pax8.L, phactr4.L, foxa4.L, pax6.L, pqbp1.L, lmx1b.S, ccno.L, btbd7.S, hes4.S, wnt4.L, dll3.L, ercc2.L, nphp3.L, otx2.S, ccno.S, sox9.L, mecom.S, sdc4.L, pou5f3.3.L,
vangl2.L, tshz1.L, irx3.L, flrt3.S, bmp4.S, dsp.L, pax6.S, cep152.L, clk1.L, foxi1.L, six1.L, rilpl2.L, vangl2.S, vsig1.L, plk4.L, mcidas.S, intu.S, wdpcp.L, invs.L, rhoa.L, fxr1.S, tdrd7.L, celsr2.L, hey1.S, kdf1.L,
sox9.S, foxd4l1.S, rhoc.L, ripply2.S, jag1.L, fat4.S, dhrs3.L, tfap2b.L, mturn.S, gipc1.L, bmp4.L, erbb4.L, wnt6.S, rhoa.2.S, lrp2.L, ripply2.2.S, fgf1.L, ccdc78.S, hspg2.L, zfp36l2.L, slc44a4.L, rfx2.S, jag1.S, pak3.L, dvl2.L,
e2f4.S, fzd7.L, sdc4.S, aplnr.L, nckap1.L, c2h2orf49.L, irx2.L, grem1.L, fzd7.S, foxn4.S, sall4.L, sall1.S, irx1.L, pdzk1ip1.S, ube2d4.L, adam11.L, prox1.L, phactr4.S, hes7.L, foxb1.S, fxr1.L, mak.L, insm1.L, gpr4l.L, zic1.S,
sobp.L, wt1.S, hes4.L, sall1.L, irx1.S, tcf21.L, gdnf.L, foxj1.L, aplnr.S, setdb2.S, fat4.L, mespb.L, btbd7.L, rilpl1.L, fzd8.L, pou5f3.2.L, kdf1.S, mcrs1.L
